GO term: L-xylulose reductase (NADPH) activity
Species: Xenopus tropicalis
Database: Gene Ontology annotations
Description: Catalysis of the reaction: NADP+ + xylitol = L-xylulose + H+ + NADPH.
Identifier: GO:0050038
Parent terms: is a oxidoreductase activity, acting on the CH-OH group of donors, NAD or NADP as acceptor
Aspect: molecular function
Evidence codes: IBA biological aspect of ancestor; IEA electronic annotation

Genes annotated directly (1):
- dcxr (dicarbonyl/L-xylulose reductase): enables, IEA; IBA
